Relations of Homo sapiens RABAC1 in MSigDB transcription factor motif sets, through Pathway Commons

RABAC1 has its expression controlled by MYOD1; REPIN1.